interleukin-6 receptor activity (GO:0004915)
Rattus norvegicus, miEAA, GO Annotations indirect mature

microRNAs (1):
rno-miR-17-5p
